Gene set: Mpox
Species: Homo sapiens
Database: Harmonizome dataset DISEASES Text-mining Gene-Disease Association Evidence Scores 2025
Set type: disease
Association: gene-disease associations from automated text-mining of biomedical literature
Measurement: association by text-mining

Genes (89):
- CHRM1 (cholinergic receptor muscarinic 1)
- CD4 (CD4 molecule)
- ACKR5 (atypical chemokine receptor 5)
- CYB5R3 (cytochrome b5 reductase 3)
- CD8A (CD8 subunit alpha)
- TNXB (tenascin XB)
- C8A (complement C8 alpha chain)
- IFNG (interferon gamma)
- VPS54 (VPS54 subunit of GARP complex)
- ASPHD2 (aspartate beta-hydroxylase domain containing 2)
- APOB (apolipoprotein B)
- VPS52 (VPS52 subunit of GARP complex)
- TWF2 (twinfilin actin binding protein 2)
- CLEC17A (C-type lectin domain containing 17A)
- ERVW-1 (endogenous retrovirus group W member 1, envelope)
- WDR27 (WD repeat domain 27)
- ERV3-1 (endogenous retrovirus group 3 member 1, envelope)
- ERVFRD-1 (endogenous retrovirus group FRD member 1, envelope)
- OR10G6 (olfactory receptor family 10 subfamily G member 6)
- SNX12 (sorting nexin 12)
- ENDOD1 (endonuclease domain containing 1)
- C1orf21 (chromosome 1 open reading frame 21)
- TNF (tumor necrosis factor)
- IL6 (interleukin 6)
- APOBEC3G (apolipoprotein B mRNA editing enzyme catalytic subunit 3G)
- PFN4 (profilin family member 4)
- PFN3 (profilin 3)
- NDUFAF3 (NADH:ubiquinone oxidoreductase complex assembly factor 3)
- OSTF1 (osteoclast stimulating factor 1)
- ZC3HAV1 (zinc finger CCCH-type containing, antiviral 1)
- MPO (myeloperoxidase)
- EIF2AK2 (eukaryotic translation initiation factor 2 alpha kinase 2)
- GPR180 (G protein-coupled receptor 180)
- ZNF85 (zinc finger protein 85)
- IL1B (interleukin 1 beta)
- CRP (C-reactive protein)
- POLR2H (RNA polymerase II, I and III subunit H)
- COG7 (component of oligomeric golgi complex 7)
- IL2 (interleukin 2)
- IMPDH1 (inosine monophosphate dehydrogenase 1)
- CXCL8 (C-X-C motif chemokine ligand 8)
- MAMSTR (MEF2 activating motif and SAP domain containing transcriptional regulator)
- CYP4X1 (cytochrome P450 family 4 subfamily X member 1)
- PFN1 (profilin 1)
- H3C4 (H3 clustered histone 4)
- PLIN3 (perilipin 3)
- SPIB (Spi-B transcription factor)
- COG4 (component of oligomeric golgi complex 4)
- APOBEC3B (apolipoprotein B mRNA editing enzyme catalytic subunit 3B)
- RHPN2 (rhophilin Rho GTPase binding protein 2)
- STAT1 (signal transducer and activator of transcription 1)
- IFNA1 (interferon alpha 1)
- TBKBP1 (TBK1 binding protein 1)
- CGAS (cyclic GMP-AMP synthase)
- PRPF4 (pre-mRNA splicing tri-snRNP complex factor PRPF4)
- IL10 (interleukin 10)
- GPT (glutamic--pyruvic transaminase)
- ACE2 (angiotensin converting enzyme 2)
- IMPDH2 (inosine monophosphate dehydrogenase 2)
- MAGEH1 (MAGE family member H1)
- TANK (TRAF family member associated NFKB activator)
- IL4 (interleukin 4)
- ZNF317 (zinc finger protein 317)
- TLR3 (toll like receptor 3)
- RHBDF1 (rhomboid 5 homolog 1)
- CCL2 (C-C motif chemokine ligand 2)
- POLA1 (DNA polymerase alpha 1, catalytic subunit)
- ZNF613 (zinc finger protein 613)
- CHRFAM7A (CHRNA7 (exons 5-10) and FAM7A (exons A-E) fusion)
- APOBEC3A (apolipoprotein B mRNA editing enzyme catalytic subunit 3A)
- CCR6 (C-C motif chemokine receptor 6)
- ARHGEF4 (Rho guanine nucleotide exchange factor 4)
- FAR1 (fatty acyl-CoA reductase 1)
- DCANP1 (dendritic cell associated nuclear protein 1)
- KLRK1 (killer cell lectin like receptor K1)
- IMPA1 (inositol monophosphatase 1)
- CXCR3 (C-X-C motif chemokine receptor 3)
- ARL6IP5 (ARF like GTPase 6 interacting protein 5)
- MTF2 (metal response element binding transcription factor 2)
- GULP1 (GULP PTB domain containing engulfment adaptor 1)
- ATP5F1C (ATP synthase F1 subunit gamma)
- TBK1 (TANK binding kinase 1)
- TACC2 (transforming acidic coiled-coil containing protein 2)
- DEFB127 (defensin beta 127)
- KLRC3 (killer cell lectin like receptor C3)
- GPT2 (glutamic--pyruvic transaminase 2)
- IL5 (interleukin 5)
- CCL4 (C-C motif chemokine ligand 4)
- IL15 (interleukin 15)
